Organism: Macaca mulatta
Source: Gene Ontology annotations
Aspect: cellular component
Evidence codes: IBA biological aspect of ancestor; IEA electronic annotation; ISS sequence or structural similarity

Genes annotated directly (4):
- CD34 (CD34 molecule): located in, IEA; ISS
- KLHDC8B (kelch domain containing 8B): is active in, IBA | located in, IEA
- TEX14: is active in, IBA | located in, IEA
- UNC119 (unc-119 lipid binding chaperone): is active in, IBA | located in, IEA

Genes annotated directly: located in, IEA (28):
- ANAPC7 (anaphase promoting complex subunit 7)
- APC2 (APC regulator of WNT signaling pathway 2)
- ARL13B (ADP ribosylation factor like GTPase 13B)
- CDC7 (cell division cycle 7)
- DCTN1 (dynactin subunit 1)
- DPYSL2 (dihydropyrimidinase like 2)
- EML4 (EMAP like 4)
- EPB41 (erythrocyte membrane protein band 4.1)
- IFT43 (intraflagellar transport 43)
- KIAA1143 (KIAA1143)
- KIF18A (kinesin family member 18A)
- KIF23 (kinesin family member 23)
- KLHL4 (kelch like family member 4)
- MICAL1 (microtubule associated monooxygenase, calponin and LIM domain containing 1)
- MTUS2 (microtubule associated scaffold protein 2)
- PCIF1 (phosphorylated CTD interacting factor 1)
- PHLPP2 (PH domain and leucine rich repeat protein phosphatase 2)
- RAB35 (RAB35, member RAS oncogene family)
- RBM44 (RNA binding motif protein 44)
- RMDN3 (regulator of microtubule dynamics 3)
- SEPTIN2 (septin 2)
- SEPTIN9 (septin 9)
- TPX2 (TPX2 microtubule nucleation factor)
- TUBB (tubulin beta class I)
- TUBB1 (tubulin beta 1 class VI)
- TUBB2B
- TUBB3 (tubulin beta 3 class III)
- TUBB4A (tubulin beta 4A class IVa)

GO term: intercellular bridge
A direct connection between the cytoplasm of two cells that is formed following the completion of cleavage furrow ingression during cell division. They are usually present only briefly prior to completion of cytokinesis. However, in some cases, such as the bridges between germ cells during their development, they become stabilised.
Identifier: GO:0045171
Parent terms: is a cellular anatomical structure
